# Kctd14

Organism: Mus musculus
Source: miEAA, miRTarBase mature

microRNAs (5):
mmu-miR-3064-5p, mmu-miR-3085-3p, mmu-miR-3087-3p, mmu-miR-3470a, mmu-miR-5101
